# Melanoma A-375 BTO:0002806 3hrs 50cm 300to1650 Rep1

Organism: Homo sapiens
Source: Enrichr library ProteomicsDB 2020
Set type: proteins with high abundance in a cell line or tissue by mass spectrometry
Resource: https://www.proteomicsdb.org/

Genes (164):
PLOD3 COASY PPFIBP1 MAPK1IP1L FAM114A1 YIPF2 SLC26A2 S100A13 CA5B ALDH1A3 CASZ1 COL4A2 MT2A PDLIM3 TOMM22 ACSL3 S100A6 AKT3 TTC21B MACROH2A1 EPC1 BCAS3 CHPT1 PLXNA2 UBE2N
EVI5 BANF1 TMEM68 HDGF C1QBP BCOR S100A1 CBFA2T2 EIF4EBP1 CRTC1 MAGOH MCFD2 DYNLL1 TRERF1 SDF2 PRAF2 ERO1B SOD3 FOXJ3 MOCOS AMOTL1 TUBB4A OSBPL10 SH3PXD2A RPLP1
RPS5 S100B TUBB3 UBXN6 HPCAL1 MED9 HSBP1 ZBTB2 R3HDM4 TUSC3 TNRC6C TUBG1 BSCL2 RPP25 SARM1 CADM4 RPLP2 RGL2 TBL1X STARD13 DAP SNRPE TBX3 USP40 ARHGEF40
IL13RA2 TOMM7 INPP5F NES PHC2 LOXL4 LYST TOMM6 POGK AMACR ACTR1A CDK2AP1 AHDC1 PLOD1 NHSL1 MELTF TNRC18 RPL4 NDUFAB1 POLI OVCA2 PHF12 SNX14 REST FAAP100
RAB11B ZKSCAN1 GEMIN7 PDE1C QDPR IMPDH2 HAPLN1 HNRNPM ARHGAP39 SREBF2 MAGEA4 LARP6 LMNA RPL10A BARD1 UROD NPM1 UQCRFS1 CAPS FMNL3 LATS1 FBXL20 SENP6 SEC61G SIK2
MED25 VAT1L RPLP0 GLS2 ANPEP DHPS NAP1L1 SPATS2L SH3BGRL3 CTNNA2 TPCN1 KHDRBS1 RNF5 NUCKS1 PHF21A CSPP1 PIGG FCER1G NKAP IFT81 ADAT1 FBXO11 BRIX1 PRKCSH SOX10
ATOX1 SYNM NDEL1 CMTM7 LMTK2 MTAP KDM6A GTF2IRD1 UBQLN1 MANSC1 STRA6 SPRY4 GNAS PYGB
